# Tfap2a (transcription factor AP-2, alpha) (part 1 of 5)

Organism: Mus musculus
Source: UniBind robust binding sites
Method: ChIP-seq peaks with a well-placed motif match, within 1000 bases of a transcription start site; from most of the collection's experiments

Genes with a site, most supported first (12518):
Tcea1, Arfgef1, Gm38049, Inpp4a, ENSMUSG00000102231, Tsga10, Gm26805, Eif5b, Txndc9, Rnf149, Gm37535, Gls, Inpp1, Osgepl1, Aox3, Stradb, Trak2, Sumo1, Nbeal1, Raph1, Ctdsp1, Dnpep, Chpf, Tmem198, Trip12,
Fbxo36, Itm2c, Ptma, Cops8, Hdac4, Hdlbp, Septin2, Sept2, Ing5, Relch, Pign, Mgat5, Rabif, Ppp1r12b, Rnpep, Swt1, Trmt1l, Dhx9, Glul, Teddm2, Mir8114, Tor1aip1, Tor1aip2, Nme7, Blzf1,
ENSMUSG00000103400, Mpz, Sdhc, Adss2, Ahctf1, ENSMUSG00000073486, Psen2, Gm31728, Gm38293, Sde2, Flvcr1, Gm15867, Fbxo5, Lats1, Nhsl1, Sgk1, Tbpl1, LOC139637970, Epb41l2, Hint3, Gm16364, Rev3l, Cd164, Snx3, Mtres1,
Lims1, Edar, Cisd1, Pttg1ip, Pwwp3a, Tcf3, Nedd1, Amdhd1, Ccdc38, Gm15910, Msrb3, ENSMUSG00000086522, Rassf3, Tbk1, Pip4k2c, Lif, Znrf3, Urgcp, Sertad2, Ugp2, Gm12043, Ubtd2, Mat2b, Mgat4b, Hnrnpab,
Sec24a, Cnot8, Zfp672, ENSMUSG00000087347, 2810021J22Rik, Cops3, Specc1, Pmp22, Trp53, Kctd11, Acap1, Sgsm2, Srr, Smg6, Myo18a, Fam222b, Synrg, Spag9, Spop, Zfp652, Zfp652os, Fbxo47, Stat5a, Stat3, Grn,
Plekhm1, Smurf2, ENSMUSG00000099125, Jpt1, Prpsap1, Ube2o, Cyth1, Endov, A930037H05Rik, Slc38a10, ENSMUSG00000085636, ENSMUSG00000086929, Arhgdia, Fasn, Ntsr2, Nol10, ENSMUSG00000114024, Cbll1, Gm29541, Gm48809, Hbp1, Crppa, ENSMUSG00000091007, Arl4a, Arl4aos,
Ppp2r3c, Prorp, Brms1l, Vcpkmt, Rab15, ENSMUSG00000097729, Actn1, Exd2, ENSMUSG00000113776, Gstz1, Pomt2, Nrde2, Dglucy, Lyset, Moap1, Ccnk, Setd3, Traf3, Cdc42bpb, ENSMUSG00000103898, Dync2i1, Mtr, Lgals8, Cdk13, Zkscan3,
H4c9, BC005537, Wrnip1, Serpinb6a, Ripk1, Eci2, Mcur1, ENSMUSG00000097375, Ninj1, Cks2, Rnf44, Hnrnpk, Rmi1, Tut7, ENSMUSG00000114354, Zfp493, Ice1, 9330111N05Rik, Gm4211, Cetn3, ENSMUSG00000097793, Enc1, Cartpt, Rad17, ENSMUSG00000052293,
ENSMUSG00000078941, Slc30a5, Zswim6, Kctd6, Mrps16, Adk, Anxa11, Uqcc5, Ccser2, Txndc16, Gpr137c, Ddhd1, Mir5131, Ap5m1, Exoc5, Chd8, Gmpr2, Nedd8, Cbln3, Khnyn, Pspc1, Dleu2, Ints6, Ctsb, Trim35,
1700001G11Rik, Vwa8, Diaph3, Mir5130, Kctd12, Fbxl3, Slitrk5, Rap2a, Stk24, Ggact, 4930594M22Rik, Drosha, 6030458C11Rik, Trio, Klf10, Tnfrsf11b, Ptk2, Gm49066, Zfp623, Plec, Aco2, Phf5a, Tspo, Siral2, Ppara,
Pim3, Rapgef3, Mcrs1, 1700120C14Rik, Gm16537, Sp1, Pcbp2, Carhsp1, Dexi, Socs1, Zc3h7a, Yars2, Ppm1f, Klhl24, Ehhadh, Golgb1, Gm49599, Igsf11, Cd47, Nfkbiz, Btg3, Sod1, Cfap298, ENSMUSG00000116607, Rcan1,
C2cd2, Rsph3b, Gm49719, Rsph3a, Gm1604a, Mpc1, Sft2d1, 4930506C21Rik, Gm49987, ENSMUSG00000085705, Afdn, Lnpep, Gm50433, Zfp213, Paqr4, Ccnf, Zfp598, Telo2, Capn15, 1700022N22Rik, Pgap6, Dusp1, Wiz, 9130008F23Rik, Enpp4,
Gtpbp2, Mydgf, Plin3, Trip10, Strn, Cyp1b1, ENSMUSG00000117446, Bambi, Osbpl1a, Mapre2, Zfp397, Nrep, Gm10549, Cdc25c, ENSMUSG00000097755, Egr1, Hspa9, Eif1a, Cdo1, Commd10, ENSMUSG00000117588, Cep120, Rps14, Napg, Seh1l,
Gm26910, Ark2n, ENSMUSG00000056682, Rbfa, Chka, Rbm4b, Slc29a2, Rin1, Ccdc85b, Cfl1, Ap5b1, Zfta, Fth1, Ddb1, Tkfc, Zfp91, Lpxn, Gm44505, 2410080I02Rik, Tjp2, Zng1, Gm50173, Kif20b, Pcgf5, Tctn3,
Entpd1, Chuk, Hps6, Nfkb2, 4833438C02Rik, Shoc2, Bbip1, Afap1l2, Grk5, Pdss1, ENSMUSG00000069136, Nacc2, Gpsm1, Surf6, Dync2i2, Zdhhc12, Qtman, Gpr155, ENSMUSG00000087176, ENSMUSG00000052371, Hoxd3, Agps, Ckap5, Caprin1, Depdc7,
Slc12a6, ENSMUSG00000096764, Chp1, Exd1, Snap23, Ctdspl2, Mageb3, Dut, Mal, Nphp1, Bcl2l11, Morrbid, Itpa, Dnaaf9, Sec23b, Ralgapa2, Abhd12, Gins1, Tgif2, 5730471H19Rik, Src, Zhx3, Slc9a8, Vapb, Mrgbp,
Zc2hc1a, Hey1, Zbtb10, Ythdf3, Actl6a, Ccna2, Rab33b, Gm38160, ENSMUSG00000103620, Serpini1, Pdcd10, ENSMUSG00000074513, Hdgf, Mef2d, Efna1, Zbtb7b, Gm15417, Atp1a1, Eif4e, Mir1956, Rap1gds1, Spata1, Gng5, ENSMUSG00000085558, Gm11827,
Nbn, Cpne3, Wwp1, Ufl1, Pnrc1, Aco1, Rigi, Dnaja1, Mir207, B4galt1, Kif24, Nudt2, Gm12406, Enho, Tln1, Creb3, Shb, Nans, Nr4a3, Erp44, Invs, Nipsnap3b, Slc44a1, Ctnnal1, Epb41l4b,
Dnajc25, ENSMUSG00000092345, Ptbp3, ENSMUSG00000046145, Nfib, Rraga, Gm49890, Cdkn2b, Patj, Pgm1, Cpt2, Mob3c, Mknk1, Gm12951, Prdx1, Tesk2, Tmem53, Armh1, Elovl1, P3h1, AU022252, Cap1, Pabpc4, Rragc, Gm12905,
Zmym1, Smim12, Phactr4, Med18, Map3k6, Pigv, Clic4, ENSMUSG00000085833, Crocc, Necap2, Spen, Wrap73, Aurkaip1, 1700096K18Rik, Cenpa, Slc5a6, Atraid, Tbc1d14, Cpeb2, Dhx15, 9230114K14Rik, Rell1, Klf3, ENSMUSG00000106205, Ppat,
Paics, Cdkl2, Shroom3, 2010109A12Rik, Ccni, ENSMUSG00000089809, Hsd17b11, Chek2, Hscb, Tfip11, Sirt4, Pxn, Vsig10, ENSMUSG00000072688, Slc8b1, Atxn2, Gm38102, Mlxip, Gm15747, Cdk2ap1, Crcp, Asl, Rabgef1, Limk1, Baz1b,
Serpine1, Mepce, Zcwpw1, Sun1, Mad1l1, Pds5b, Coxfa4, Fam3c, Hilpda, Copg2, ENSMUSG00000085321, Fmc1, Zyx, Ezh2, Lrrc61, Ccdc126, Skap2, Gm44077, Hoxa1, Hotairm1, ENSMUSG00000098537, Avl9, Herc3, Gadd45a, E230016M11Rik,
Aup1, Htra2, Sfxn5, Bhlhe40, 0610040F04Rik, Marchf8, Gm44957, Hnrnpf, Rad52, ENSMUSG00000097831, Wnk1, Gapdh, Ltbr, C2cd5, Ppp1r12c, Zfp784, Zfp28, Ercc2, Cblc, Zfp428, Lipe, Sertad3, Zfp27, Mir7668, Garre1,
Kctd15, ENSMUSG00000003271, Ube3a, Mfge8, Furin, Picalm, 2310010J17Rik, Gab2, Rnf169, Pgm2l1, Gm34821, Lrrc51, Taf10, Zfp143, ENSMUSG00000073867, Bmal1, Rras2, Gde1, Atxn2l, Zfp553, Zfp771, Gm39090, Gm21974, Vkorc1, Gm44674,
Fgfr2, Oat, Ctbp2, Ppp2r2d, Mapk1ip1, Mtg1, Sirt3, Psmd13, Slc25a22, Dusp8, ENSMUSG00000109958, ENSMUSG00000109936, Ctsd, Syt8, Trappc5, Gm45231, Gm7461, Gm6410, Ankrd10, Mir7238, Gm45592, Vdac3, Ddhd2, Gm17484, Rnf170,
Hook3, Gm45692, Zfp703, Ubxn8, Gsr, Dlc1, Zfp963, Gatad2a, Mrpl34, Zfp827, Otud4, Usp38, Rnaseh2a, Lonp2, Cyld, Gm6658, Cfap20, Ripor1, Ist1, Rfwd3, Mlycd, Mir7687, Gins2, ENSMUSG00000097773, Taf5l,
Egln1, Irf2bp2, Pard3, Bkgd, Fdx2, Gm49373, Smarca4, Aplp2, Prdm10, 4930517E14Rik, Msantd2, Cbl, Hinfp, C2cd2l, Dpagt1, Slc37a4, Bcl9l, Cryab, Hspb2, Fdxacb1, Cfap68, Ptpn9, Ice2, Bnip2, Gm28731,
Adam10, Tex9, Ccpg1, Pierce2, Atosa, Mapk6, 4933433G15Rik, Lrrc1, ENSMUSG00000099094, Morf4l1, Dipk2a, Slc25a36, Nck1, Stag1, Cdv3, Nudt16, Rassf1, Amt, Gpx1, Gm37401, Setd2, Csrnp1, ENSMUSG00000111639, Abhd5, Usp9x,
Jade3, Usp11, Fmr1, ENSMUSG00000098736, Fam50a, Snx12, Phka1, Psmd10, Atg4a, Phf8, Nbdy, ENSMUSG00000109128, Fancb, Mospd2, Lypla1, Gm37988, Pcmtd1, ENSMUSG00000079671, Cspp1, Ncoa2, Gm38342, Tram2, Gm28287, Ptp4a1, Zfp451,
Arhgef4, Smim39, Plekhb2, Cnnm3, Ankrd39, Cnot11, Slc9a2, Nck2, Akap19, Plcl1, Satb2, Aox1, Cflar, Fastkd2, Mdh1b, Bard1, ENSMUSG00000094655, ENSMUSG00000065055, Cops7b, Atg16l1, Agap1, Ackr3, Rab17, Ift54, Pask,
Ppp1r7, Farp2, Dtymk, Slco4c1, Panct2, Pam, Vps4b, Tfcp2l1, Gpr39, Rab3gap1, ENSMUSG00000086706, Nucks1, Snrpe, Tmem183a, Arl8a, Lad1, Ddx59, 9230116N13Rik, Dennd1b, Gm37045, Glrx2, Uchl5, Ro60, Gm29170, ENSMUSG00000096851,
Rnf2, Rgl1, Lamc1, Gm9530, Xpr1, Cep350, ENSMUSG00000102833, Gorab, Slc19a2, Dcaf6, Mpc2, Tada1, Uap1, Gm37748, Tomm40l, Dedd, Alyref2, ENSMUSG00000091993, ENSMUSG00000094668, Igsf8, Tagln2, Sdccag8, Cep170, Akt3, Sccpdh,
Cdc42bpa, Degs1, Trp53bp2, ENSMUSG00000073482, Angel2, Rcor3, Sertad4, A330023F24Rik, Gm16897, Rmnd1, Dcph1, Tab2, Sash1, Bclaf1, ENSMUSG00000069713, E030030I06Rik, Ncoa7, Frk, Cd24a, Crybg1, ENSMUSG00000075162, Nus1, Asf1a, Mcm9, Hsf2,
4930467K11Rik, Mcu, ENSMUSG00000071280, Micu1, Gm31763, Ank3, Tfam, Ipmk, Gstt3, Gm20441, Plpp2, Kiss1r, R3hdm4, Polr2e, Gamt, Gm15122, Uqcr11, ENSMUSG00000089228, Atp8b3, Oaz1, Slc39a3, BC025920, Gm10778, Txnrd1, Gm38560,
Gm47962, Ric8b, Fbxo7, ENSMUSG00000097692, Washc3, Nr2c1, Socs2, Btg1, Kitl, Gm35722, Csrp2, Zdhhc17, Cpm, Dtx3, Dctn2, R3hdm2, Nab2, Spryd4, Rnf41, Dnajc14, Ewsr1, Rhbdd3, Ppia, ENSMUSG00000086839, Purb,
Ccm2, Tbrg4, Abca13, Rel, Rtn4, Pank3, Mgat1, Rnf130, Maml1, Canx, Cby3, Ube2b, Gm12204, Vdac1, Kif3a, A430108G06Rik, Rad50, Hint1, Ccdc69, Gm12258, Flcn, ENSMUSG00000087249, Rasd1, Natd1, B9d1,
ENSMUSG00000060808, Epn2, Prpsap2, Ulk2, Akap10, Ncor1, Lrrc75a, Mmgt2, Trim16, Tvp23b, Map2k4, Usp43, ENSMUSG00000055134, Per1, Chrnb1, Spns2, Ube2g1, Wdr81, Rflnb, Eral1, Nf1, Adap2, Lig3, Gm11423, Taf15,
Myo19, Pigw, Appbp2, Appbp2os, Ppm1d, 2610027K06Rik, Tbx2, Cltc, B230206L02Rik, Cdc34b, Pdk2, Ngfr, Ube2z, Hoxb9, Sp2, Mrpl45, Pcgf2, Gm11630, Psmd3, Acly, Cnp, Hspb9, Naglu, Rnd2, Hrob,
Slc25a39, Hexim1, ENSMUSG00000085360, Kansl1, Smarcd2, Tex2, Polg2, Bptf, Pitpnc1, Axin2, Fam20a, Abca5, Vcf1, Cpsf4l, 1700092K14Rik, Kctd2, Atp5pd, Trim65, Sphk1, Gm34418, Eif4a3, Baiap2, Gm11767, P4hb, Aspscr1,
Zfp750, Atad2b, Rock2, Odc1, Id2, Nampt, Atxn7l1, Stxbp6, Heatr5a, Sptssa, Eapp, Mia2, Gm527, Klhl28, Togaram1, Mis18bp1, Lrr1, Klhdc2, Sos2, Atl1, Map4k5, Pcnx4, ENSMUSG00000087700, Max, Fut8,
ENSMUSG00000112150, Plek2, Gm47766, Cox16, Rbm25, Zfp410, Gm47484, Ltbp2, Flvcr2, Angel1, Gtf2a1, Gm10433, Gm48296, Itpk1, Ubr7, Gm20604, Gon7, Gm28051, ENSMUSG00000088789, ENSMUSG00000113722, Degs2, Gm47980, Zfp839, Rcor1, ENSMUSG00000097081,
Pacs2, Cdca7l, Net1, Wdr37, Gm48374, Stard3nl, Gm42683, H4c11, Acot13, Tdp2, E2f3, Tubb2b, Riok1, Cage1, Pak1ip1, A730081D07Rik, Tmem170b, Hivep1, Edn1, Gm33195, Gm47805, Dtnbp1, Nup153, Dek, ENSMUSG00000114681,
Gm37238, Fgd3, Spin1, Auh, Rab24, Dapk1, Ptch1, ENSMUSG00000102282, Zfp367, Cdk20, ENSMUSG00000113696, Lpcat1, Rhobtb3, ENSMUSG00000050334, Scamp1, Tbca, F2rl1, Poc5, Arhgef28, Tnpo1, Ptcd2, Mrps27, Ocln, Pik3r1, Smim15,
Rab3c, Snx18, Arl15, Itga1, Gm49395, Nnt, ENSMUSG00000116207, Paip1, Flnb, Pxk, Cep15, Gm49355, Oxsm, Ngly1, Nr1d2, Ppp3cb, 1810062O18Rik, Ndst2, Vcl, Kat6b, ENSMUSG00000090381, Gm26660, 4933413J09Rik, Arf4, ENSMUSG00000090861,
Tasor, Actr8, Il17rb, Chdh, Dcp1a, Tkt, Nisch, Glud1, Shld2, Ero1a, Psmc6, Samd4, ENSMUSG00000115100, Fbxo34, Ktn1, Naa30, Hnrnpc, Supt16, ENSMUSG00000097533, Gm43766, Ppp1r3e, Zfhx2, Pck2, Irf9, Mphosph8,
Btf3-ps18, Zmym5, 2410022M11Rik, Zmym2, Lats2, Zdhhc20, Mtmr6, Spata13, Sacs, ENSMUSG00000097997, ENSMUSG00000098626, Gm37820, Extl3, Zfp395, Ptk2b, Bnip3l, Sorbs3, Bmp1, Itm2b, Esd, Lrrc63, Lcp1, Tpt1, Gm4285, Tsc22d1,
Wbp4, Sugt1, Tbc1d4, Dnajc3, Pcca, Rimoc1, Gm2093, Oxct1, ENSMUSG00000087221, Nadk2, Amacr, Myo10, Retreg1, Dap, Rida, Pop1, Rnf19a, Ankrd46, Azin1, Gm49077, Dcstamp, Ebag9, Deptor, Gm9920, Derl1,
Rnf139, Gm49356, Mtss1, Trib1, Cyrib, Chrac1, Dennd3, Mafa, Grina, Oplah, Exosc4, Slc33a2, Zfp647, 1110038F14Rik, Gga1, Lgals1, Tmem184b, Josd1, Sun2, Gm16576, Xpnpep3, St13, Tef, Gm17597, Atxn10,
Lncppara, Mirlet7c-2, Gramd4, Trabd, 1810021B22Rik, Plxnb2, Arid2, ENSMUSG00000093529, Slc38a2, Hdac7, Asb8, Prkag1, Tuba1c, Smarcd1, Gpd1, Cox14, Tfcp2, Smagp, Cela1, Nr4a1, Krt8, Gm36026, Tns2, Tarbp2, ENSMUSG00000052414,
Atf7, Adcy9, Coro7, Rmi2, Snn, Snx29, Parn, Ntan1, ENSMUSG00000099314, Mpv17l, Dnm1l, Gm49595, Gm16618, Abcf3, Gm15760, Eif4a2, Lpp, Ccdc50, Gm26569, Hes1, Ppp1r2, Bdh1, Wdr53, Fbxo45, Tfrc,
Tnk2, Zfp148, Kpna1, ENSMUSG00000086324, Eaf2, Gsk3b, Arhgap31, 4932412D23Rik, Ccdc191, Qtrt2, Usf3, Plcxd2, Alcam, Nxpe3, Zbtb11, ENSMUSG00000102101, Pcnp, Arl6, 4930547E14Rik, Rbm11, Mir155hg, Jam2, Adamts1, Bach1, Il10rb,
Ifnar1, Dnajc28, Son, Gart, Morc3, ENSMUSG00000116927, Prdm15, Gm21926, Synj2, ENSMUSG00000023809, Wtap, Chd1, Pkmyt1, Abca3, Noxo1, Gfer, Jpt2, Rab40c, Pigq, Ergic1, Crebrf, Itpr3, Mtch1, Gm26885, Pim1,
Rnf8, ENSMUSG00000098374, ENSMUSG00000117376, Brd4, Gm26549, Akap8, Cyp39a1, Runx2, Supt3, Polh, Xpo5, Tjap1, Srf, Mrpl2, Klc4, Rab5a, Mpnd, Hdgfl2, Nudt12, Pja2, Man2a1, Vapa, Ppp4r1, Washc1, Ptprm,
Arhgap28, Tgif1, Myl12a, Gm49909, Smchd1, Memo1, Birc6, Atl2, Hnrnpll, Srsf7, Ttc39d, ENSMUSG00000117375, Eml4, Epcam, Zfp438, Arhgap12, Epc1, Mir1893, Gm28529, Rab18, Gm7523, Ccny, Rock1, Esco1, Snrpd1,
Rbbp8, Gm50069, Cables1, ENSMUSG00000097440, Npc1, Gm49970, Dsg2, Rnf138, Wdr36, Fam53c, Matr3, Sting1, ENSMUSG00000100320, Hbegf, Rnf14, Gm23205, Spry4, ENSMUSG00000118257, Arhgap26, Nr3c1, Kcnn2, Fem1c, Dtwd2, Gm16283, Slc12a2,
Apcdd1, Gm50128, Tcf4, Rab27b, 4930503L19Rik, Stard6, Poli, Mex3c, Smad4, Myo5b, BC031181, Gm50313, Gm20544, Smad7, Adnp2, Slc66a2, Atp9b, Cndp2, Socs6, Tesmin, Lrp5, Ovol1, ENSMUSG00000117861, Cdca5, Zfpl1,
Esrra, Fkbp2, Vegfb, Rcor2, Ubxn1, Ints5, Ganab, Asrgl1, ENSMUSG00000024658, Incenp, ENSMUSG00000118100, Gm50324, Syt7, Sdhaf2, Cpsf7, Tmem216, Prpf19, Psat1, Gnaq, Zfand5, Cemip2, Klf9, Smc5, Ptar1, ENSMUSG00000117979,
Dock8, Uhrf2, Sgms1, Fas, Gm47735, Tnks2, Btaf1, Cep55, Zfp518a, Mir8092, Tm9sf3, Lcor, R3hcc1l, Got1, Slc25a28, BC037704, Dnmbp, Btrc, ENSMUSG00000114673, Sufu, Slk, Xpnpep1, Add3, Smc3, Emx2,
Emx2os, Nmt2, Gm37851, Pfkfb3, Gm37975, Mir7655, Mllt10, Etl4, Enkur, Thnsl1, Acbd5, Arrdc1, C8g, Fbxw5, Edf1, Tmem250, Cacfd1, Vav2, Set, Zer1, Tbc1d13, Nup188, Dolk, Ptpa, Ntmt1,
Usp20, Fnbp1, Ak1, Mvb12b, Rabepk, Fbxw2, Cutal, Rabgap1, Zbtb26, Zbtb6, ENSMUSG00000085201, Scai, Rif1, Gpd2, ENSMUSG00000054181, Pkp4, Ccdc148, Dapl1, Tanc1, Wdsub1, Cobll1, ENSMUSG00000086881, Sp3, Chn1, Nfe2l2,
E030042O20Rik, Osbpl6, Ube2e3, ENSMUSG00000097187, Cnot12, Ptprj, Celf1, Madd, Ddb2, ENSMUSG00000087018, Large2, Cd82, Ttc17, 2810002D19Rik, Trim44, Mpped2, Lgr4, Katnbl1, Fsip1, Disp2, Spint1, Chac1, Oip5os1, Itpka, Mapkbp1,
Cdan1, Mapda, Lcmt2, Pdia3, Catsper2, Spata5l1, Sppl2a, Ap4e1, Itpripl1, Kcnip3, Tmem87b, Cenpb, Ap5s1, Smox, Crls1, Gm14104, Macrod2, Kat14, Pet117, Kiz, Xrn2, Fkbp1a, ENSMUSG00000087433, H13, Ttll9,
Cbfa2t2, Pigu, Mir695, Acss2, Gss, ENSMUSG00000085010, Spag4, Cnbd2, Scand1, Gm14225, Rab5if, 5430405H02Rik, Samhd1, Ralgapb, Oser1, ENSMUSG00000099632, Tomm34, Dbndd2, Wfdc2, Acot8, Zswim3, Slc12a5, Zfp334, Zmynd8, Znfx1,
Zfas1, Gm25878, ENSMUSG00000098430, Adnp, Atp9a, Gnas, Nelfcd, Lsm14b, Osbpl2, Ogfr, Pex2, Tpd52, Zfp704, Fabp5, Impa1, E2f5, Gyg1, Nceh1, Pld1, Zfp267, Ankrd50, Elf2, Frem2, Exosc8, Alg5,
Siah2, 4930593A02Rik, 4931440P22Rik, Mir8120, Rapgef2, 6430573P05Rik, Ctso, Fhdc1, Smg5, Msto1, Pygo2, Gatad2b, Ints3, S100a3, S100a6, Rfx5, Mcl1, Adamtsl4, Otud7b, Pias3, Prkab2, Sike1, Csde1, Magi3, Slc16a1,
Mov10, Gm43435, Gpsm2, Cdc14a, Rtca, Sass6, Trmt13, Slc35a3, Arhgap29, Fnbp1l, Prss12, Casp6, Ube2d3, 4930539J05Rik, Nfkb1, Ppp3ca, Pkn2, Gm43646, 9530052C20Rik, Ddah1, 2410004B18Rik, Syde2, Prkacb, Fubp1, Zzz3,
Pigk, Cryz, Tyw3, Zranb2, ENSMUSG00000105834, Trp53inp1, Tmem64, Decr1, Lyrm2, Ankrd6, Rragd, 4933421O10Rik, Ube2j1, Pm20d2, Spink4, Ubap1, Myorg, Dctn3, Ccdc107, Rmrp, Gne, Fbxo10, Tex10, Txn1, E130308A19Rik,
Alad, Tmem268, Psip1, Haus6, Plin2, Dennd4c, Hacd4, Junos, Tm2d1, ENSMUSG00000088548, Dock7, Mier1, Slc35d1, Ttc4, Lrrc42, Ift25, Glis1, ENSMUSG00000092723, Coa7, Tut4, Zfyve9, Rnf11, Faf1, Nsun4, Mast2,
Rnf220, Slc6a9, St3gal3, Ppcs, Zmynd12, Nfyc, Akirin1, Stk40, Eva1b, Epb41, ENSMUSG00000070717, Cnksr1, Slc30a2, Srrm1, Ifnlr1, Hmgcl, Gale, Eif4g3, Pink1, ENSMUSG00000098364, Aldh4a1, Dnajc16, Casp9, Espn, Arhgef16,
Nadk, Slc35e2, Dvl1, Acap3, Pusl1, Agrn, Pex1, Rbm48, Krit1, Ankib1, Steap1, Crot, ENSMUSG00000099209, Gm37153, Gm29254, Ptpn12, Napepld, Kmt2e, Pus7, Agap3, ENSMUSG00000104190, Prkag2, Paxip1, Abhd1, Krtcap3,
Mrpl33, Fam53a, ENSMUSG00000097271, Tmem129, Tacc3, Letm1, Mxd4, Rnf4, Add1, Mir7036b, Nop14, Grk4, Bloc1s4, Gm43701, Msx1, Rab28, Fbxl5, Gm43182, Gm43184, Gm43183, Lap3, Med28, Lcorl, ENSMUSG00000105459, Rbpj,
ENSMUSG00000097640, Ugdh, 9130230L23Rik, Rbm47, Gm26725, Slain2, ENSMUSG00000052154, Clock, Gm7467, Cep135, Rufy3, Cox18, Gm42530, Parm1, G3bp2, Ccng2, Cnot6l, Fras1, Hnrnpd, Aff1, Gm26519, Lrrc8d, Cdc7, Glmn, Rpap2,
Gm43592, Dr1, Fgfrl1, Ep400, Gm15559, Pitpnb, ENSMUSG00000099219, Gm27680, 2900026A02Rik, Ssh1, Alkbh2, Kctd10, Ube3b, Tchp, Gm57857, Bicdl1, Gm14508, Wsb2, Hectd4, Acad12, Ppp1cc, Fam216a, Gpn3, Camkk2, Abcb9,
Ddx55, Scarb1, Ran, Mrps17, Phkg1, Nupr2, Gusb, Eif4h, Cldn4, Abhd11, Abhd11os, Bcl7b, Fzd9, Hip1, Ywhag, Gnb2, ENSMUSG00000090873, Ppp1r35, Zkscan1, Gal3st4, Fam20c, Chst12, ENSMUSG00000084934, Actb, Ccz1,
ENSMUSG00000093856, Tecpr1, Gm43267, Arpc1b, Usp12, Lnx2, Polr1d, Pan3, Pon3, Slc25a13, Mdfic, Cav2, Zfp800, Gcc1, Rncr4, Lncpint, Gm37728, Gm13844, Nup205, Ift56, Luc7l2, Tbxas1, Hipk2, Parp12, 4930599N23Rik,
Fam221a, Spmip4, Hibadh, 9130019P16Rik, Wipf3, Znrf2, Ggct, Gng12, ENSMUSG00000053442, Rpia, ENSMUSG00000107440, Tet3, Zfp638, Dysf, Tprkb, Nat8f1, Snrnp27, Rab43, Rab7, Rpn1, Abtb1, Gm15612, Tpra1, Xpc, Lsm3,
Eogt, Gm44065, Shq1, Itpr1, ENSMUSG00000098674, Edem1, Rad18, Thumpd3, Gm43868, Mtmr14, Brpf1, Gm43935, Camk1, Il17re, Creld1, Gm43912, Pparg, Tmcc1, Zfp637, Gm43863, Kdm5a, Ptpn6, Atn1, Mrpl51, Gabarapl1,
ENSMUSG00000097675, Smim10l1, Etv6, Crebl2, Mgst1, Plekha5, Gm31108, Bhlhe41, Caprin2, Zfp524, Fiz1, Gm44973, Zfp787, Gm45841, Gm36371, Zim1, Gm45510, Vasp, Gm44698, Klc3, Gemin7, Tomm40, Plaur, Dedd2, Zfp526,
B9d2, Hnrnpul1, Samd4b, Gmfg, Actn4, Catsperg1, Zfp74, ENSMUSG00000063623, Cox7a1, 1700020L13Rik, Wdr62, Uba2, Cebpg, ENSMUSG00000108333, Zfp507, E130304I02Rik, Plekhf1, Gm33989, Etfb, Etfbl, Emc10, Garin5a, Myh14, Trpm4, Odad1,
Tmem86a, Gm45474, E2f8, Gm2788, Nipa2, ENSMUSG00000087178, Nipa1, Synm, Gm45102, Igf1r, Chaserr, Aen, Prc1, Tlnrd1, Arnt2, Me3, ENSMUSG00000092071, Crebzf, Tmem126b, Ndufc2, Rsf1, Aamdc, Uvrag, Gm45185, Serpinh1,
Pold3, Inppl1, Pgap2, Rhog, Trim12c, Smpd1, Rrp8, Ilk, Ppfibp2, Dennd5a, Swap70, Zbed5-ps, Galnt18, Rassf10, ENSMUSG00000030664, 1110004F10Rik, ENSMUSG00000087621, Smg1, 4930583K01Rik, Ccp110, Eef2k, Gm15774, Tufm, Sgf29, 2510046G10Rik,
Pagr1a, Pagr1b, Zfp768, Zfp629, Bcl7c, Mir762, Setd1a, Hsd3b7, Rgs10, Bag3, Tacc2, Plekha1, ENSMUSG00000086108, Pstk, Gm10584, Dock1, Sigirr, Ano9, Hras, Lrrc56, Rassf7, Gatd1, Pnpla2, Cracr2b, Cd151,
Tspan4, Ifitm10, Cd81, R74862, Nap1l4, Fadd, Rps23rg1, Map2k7, Gm49320, Ing1, Fbxo25, 6820431F20Rik, Nek3, Kat6a, Nsd3, Lsm1, Bag4, Rab11fip1, Ppp2cb, AI429214, Tusc3, Mtus1, Pcm1, Casp3, Primpol,
Ing2, ENSMUSG00000074357, Cdkn2aip, E030037K01Rik, Gm45651, Tma16, Gmip, Klhl26, Rex1bd, Ell, Isyna1, Ssbp4, Gm45546, Mast3, Map1s, Dda1, Sin3b, Hmox1, Lsm6, Mmaa, ENSMUSG00000097174, Noazfp, Elmod2, Dnajb1, Ptger1,
Adgrl1, Gm26887, Nacc1, Dnaja2, Itfg1, Phkb, N4bp1, ENSMUSG00000098434, Cnep1r1, Gm45640, Mt2, Cmtm4, Dync1li2, ENSMUSG00000110630, Matcap1, ENSMUSG00000110611, Fhod1, Slc9a5, Smpd3, Cdh1, Nqo1, Atxn1l, Marveld3, Vac14, Mtss2,
Ddx19b, Znrf1, Cmc2, Cenpn, Osgin1, Irf8, Zcchc14, Gm27030, Banp, Gm27011, Zfpm1, Rab4a, 2310022B05Rik, Sipa1l2, Map10, Msantd4, Yap1, Gm45494, Endod1, Fut4, Taf1d, Mrpl4, Pde4a, Keap1, Kri1,
Zfp653, Gm16845, Gm49318, Acad8, Thyn1, St3gal4, 4930581F22Rik, Tmem218, Tbrg1, Gramd1b, Hspa8, Sorl1, Usp2, Hmbs, Gm47205, Kmt2a, ENSMUSG00000110773, Atp5mg, ENSMUSG00000111082, Cep164, Pcsk7, Rnf214, Zbtb16, Sdhd, Timm8b,
Dlat, Sik2, Dmxl2, Tspan3, Cox5a, Ulk3, Stoml1, Adpgk, Hexa, Myo9a, Senp8, Uaca, Kif23, 2300009A05Rik, Gm16759, Smad6, Dis3l, Ints14, Parp16, Kbtbd13, Tpm1, Gm10646, Mindy2, Arpp19, Myo5c,
Elovl5, Dop1a, Syncrip, Pls1, Atr, 1700065D16Rik, Tfdp2, Atp1b3, Rnf7, Rasa2, Pxylp1, Mras, Cep63, Anapc13, Dnajc13, Atp2c1, Acy1, Abhd14b, Abhd14a, Dag1, Arih2, Shisa5, Dhx30, Nbeal2, Ubp1,
Glb1, Tmppe, Gpd1l, Stt3b, ENSMUSG00000080636, Golga4, Oxsr1, Xylb, Slc25a38, Eif1b, D830035M03Rik, Trak1, Plp2, Hdac6, 5730405O15Rik, Akap17b, C1galt1c1, Aifm1, Enox2, Hprt1, Mtmr1, Zfp275, Tafazzin, Dnase1l1, Pdk3,
Zfx, Arhgef9, Yipf6, Med12, Gm14860, Diaph2, Cenpi, Acsl4, Rps6ka3, Map3k15, Tceanc, Msl3, Atp6v1h, Rb1cc1, ENSMUSG00000090031, ENSMUSG00000102706, ENSMUSG00000097797, Sgk3, Snhg6, Ppp1r42, ENSMUSG00000095780, Tram1, Rdh10, Stau2, Ube2w,
Jph1, Defb44-ps, Pkhd1, ENSMUSG00000102766, Smap1, Sdhaf4, ENSMUSG00000102495, Fam135a, Gm37580, Bag2, Hs6st1, Kansl3, Cox5b, ENSMUSG00000102650, Cracdl, Rev1, Tbc1d8, Map4k4, Il1r1, Slc67a2, Pou3f3, ENSMUSG00000060424, Gm20646, ENSMUSG00000041878, Tgfbrap1,
AI597479, Tex30, Slc40a1, Nabp1, Gm31812, Gm5975, Hibch, Stk17b, Ankrd44, Mob4, Kctd18, Bzw1, Bmpr2, Fam117b, Cyp20a1, Abi2, Creb1, Ccnyl1, 2810408I11Rik, Fzd5, Idh1, Pikfyve, Ikzf2, Mreg, ENSMUSG00000093843,
Arpc2, Gpbar1, Aamp, Pnkd, Zfp142, Bcs1l, Ttll4, Mir375, Cnppd1, Retreg2, Abcb6, Ankzf1, Atg9a, Stk11ip, Wdfy1, ENSMUSG00000104497, Cul3, Irs1, Agfg1, ENSMUSG00000093782, Daw1, Psmd1, Gigyf2, Neu2, Hjurp,
Arl4c, Hes6, Asb1, Gm29099, Cops9, Gpc1, Dusp28, Sned1, Stk25, Gm28536, Macir, Ppip5k2, Zcchc2, Gm7160, Tsn, Epb41l5, Dbi, 3110009E18Rik, Tmem163, Mcm6, Pfkfb2, Gm29427, Yod1, Mapkapk2, Eif2d,
Rassf5, Srgap2, Pm20d1, Slc41a1, Elk4, Klhdc8a, Dstyk, Mdm4, Gm29257, Gm26616, Cyb5r1, Elf3, Nav1, Tmem9, Gpr25, ENSMUSG00000104366, Nek7, 2310009B15Rik, ENSMUSG00000065275, Cdc73, Rgs2, Ivns1abp, ENSMUSG00000100954, ENSMUSG00000103238, Edem3,
2810414N06Rik, Arpc5, A830008E24Rik, Zfp648, Acbd6, Qsox1, Soat1, Abl2, Fam20b, Ralgps2, ENSMUSG00000101905, Cacybp, 4933417C20Rik, Rc3h1, Zbtb37, Gas5, Gm26224, Gm22489, Cenpl, Dars2, Prdx6, Ccdc181, Atp1b1, Tiprl, Creg1,
Atf6, ENSMUSG00000053925, B4galt3, F11r, Dcaf8, 4933439K11Rik, Opn3, Chml, 4930527J03Rik, Cox20, ENSMUSG00000086350, Hnrnpu, Drc8, Tfb2m, Cnst, Itpkb, ENSMUSG00000055676, H3f3a, H3f3aos, Cnih4, Lbr, Gm5533, Enah, Srp9, Susd4,
Tlr5, Disp1, Mia3, Dusp10, 1700056E22Rik, Esrrg, Smyd2, Batf3, D730003I15Rik, Ppp2r5a, Lpgat1, Slc30a1, Traf5, Gm26879, Kcnh1, A130010J15Rik, Lamb3, Plekhg1, Mthfd1l, Zbtb2, Ccdc170, Mtrf1l, Lrp11, Pcmt1, Nup43,
Ppil4, Ginm1, Stxbp5, ENSMUSG00000112146, Shprh, Epm2a, Utrn, Ltv1, Phactr2, Fuca2, Heca, Abracl, Tnfaip3, Ifngr1, Pex7, Map7, Rps12, Gm23130, Ptprk, Rwdd1, Gm48045, Gm47485, Hdac2, Tube1, Fam229b,
Slc60a2b, ENSMUSG00000097890, Slc16a10, Amd1, Cdk19, ENSMUSG00000038491, Wasf1, Cdc40, Zbtb24, Cep57l1, Sesn1, Afg1l, Pdss2, Bend3, Atg5, Prep, Sim1, Dcbld1, Pkib, Ranbp2, Sh3rf3, ENSMUSG00000055958, P4ha1, Ddit4, Anapc16,
Ascc1, Psap, Pcbd1, Sgpl1, Eif4ebp2, Tspan15, Ccar1, Sirt1, Reep3, Ado, ENSMUSG00000037747, Zwint, Gnaz, Specc1l, Ddt, Derl3, Smarcb1, Mmp11, Chchd10, Zfp280b, Pcbp3, Slc19a1, Col18a1, Pofut2, Gm10941,
Sumo3, Gm49325, Agpat3, Gm47992, Tpgs1, Cdc34, Rnf126, Misp, Ptbp1, Med16, ENSMUSG00000095023, Gpx4, Sbno2, Atp5f1d, Cirbp, Rps15, Apc2, Mbd3, Rexo1, Klf16, Abhd17a, Gm29093, Adat3, Scamp4, Btbd2,
Mknk2, Mob3a, Izumo4, Ap3d1, Lmnb2, Gadd45b, Gng7, Sgta, Map2k2, Zbtb7a, Apba3, Mrpl54, Pip5k1c, Cactin, Fzr1, Dohh, Tle2, Gm15917, Sirt6, Ankrd24, Hcfc2, Nfyb, Appl2, Tcp11l2, Fhl4,
Tmem263, Cry1, Prdm4, Scyl2, 1500026H17Rik, Tmpo, ENSMUSG00000111470, Cdk17, Fgd6, Vezt, Gm49628, Gm29684, Ube2n, Nudt4, Eea1, Atp2b1, Acss3, Lin7a, Ppp1r12a, Osbpl8, Nap1l1, Phlda1, Tbc1d15, Thap2, Zfc3h1
